GO term: response to cisplatin
Species: Sus scrofa
Database: Gene Ontology annotations
Description: Any process that results in a change in state or activity of a cell or an organism (in terms of movement, secretion, enzyme production, gene expression, etc.) as a result of a cisplatin stimulus.
Identifier: GO:0072718
Parent terms: is a response to chemical
Child terms with annotated genes: cellular response to cisplatin (2)
Aspect: biological process
Evidence codes: IEA electronic annotation

Genes annotated directly (1):
- NFKBIZ (NFKB inhibitor zeta): involved in, IEA

Further genes annotated to more specific terms (2):
- TIMELESS (timeless circadian regulator)
- DDX11 (DEAD/H-box helicase 11)
